GO term: positive regulation of skeletal muscle tissue development
Species: Macaca mulatta
Database: Gene Ontology annotations
Description: Any process that activates, maintains or increases the rate of skeletal muscle tissue development.
Identifier: GO:0048643
Synonyms: up regulation of skeletal muscle development; up-regulation of skeletal muscle development; upregulation of skeletal muscle development
Parent terms: is a positive regulation of striated muscle tissue development; is a regulation of skeletal muscle tissue development
Regulates: positively regulates skeletal muscle tissue development
Child terms with annotated genes: positive regulation of skeletal muscle tissue growth (3); positive regulation of skeletal muscle fiber development (7)
Aspect: biological process
Evidence codes: IEA electronic annotation

Genes annotated directly (3):
- CTNNB1 (catenin beta 1): involved in, IEA
- MEF2C (myocyte enhancer factor 2C): involved in, IEA
- WNT3A (Wnt family member 3A): involved in, IEA

Further genes annotated to more specific terms (9):
MYOG, MYF6, ACTN3, MYF5, IGF2, LMOD3, DLL1, SHOX2, MYOD1
